Organism: Aspergillus nidulans FGSC A4
Source: Gene Ontology annotations
Aspect: biological process
Evidence codes: IBA biological aspect of ancestor; IEA electronic annotation

Genes annotated directly (2):
- ANIA_06276 (4a-hydroxytetrahydrobiopterin dehydratase): involved in, IEA
- ANIA_08188 (GTP cyclohydrolase I): involved in, IBA

GO term: tetrahydrobiopterin biosynthetic process
The chemical reactions and pathways resulting in the formation of tetrahydrobiopterin, the reduced form of biopterin (2-amino-4-hydroxy-6-(1,2-dihydroxypropyl)-pteridine). It functions as a hydroxylation coenzyme, e.g. in the conversion of phenylalanine to tyrosine.
Identifier: GO:0006729
Synonyms: 5,6,7,8-tetrahydrobiopterin biosynthetic process; tetrahydrobiopterin anabolism; tetrahydrobiopterin biosynthesis; tetrahydrobiopterin formation; tetrahydrobiopterin synthesis
Parent terms: is a diol biosynthetic process; is a pteridine-containing compound biosynthetic process; is a tetrahydrobiopterin metabolic process
